ossification
Mus musculus, miEAA, miRPathDB GO Biological process mature

microRNAs (5):
mmu-miR-125b-2-3p, mmu-miR-133a-3p, mmu-miR-133b-3p, mmu-miR-1960, mmu-miR-2861
